Organism: Macaca mulatta
Source: Gene Ontology annotations
Aspect: biological process
Evidence codes: IBA biological aspect of ancestor; IEA electronic annotation; ISS sequence or structural similarity

Genes annotated directly (2):
- COL12A1 (collagen type XII alpha 1 chain): involved in, IBA; IEA
- HMGA2 (high mobility group AT-hook 2): involved in, ISS

Genes annotated directly: involved in, IEA (25):
BRD3, COL11A1, COL4A2, COL6A1, COL8A1, FN1, INHBA, ITGA4, ITGA5, ITGA7, ITGAV, ITGB2, ITGB5, LAMA3, LAMB1, LAMB3, MIXL1, MMP14, MMP15, MMP2, MMP8, MMP9, NODAL, SETD2, VTN

Further genes annotated to more specific terms (7):
- CDC73 (cell division cycle 73)
- CTR9 (CTR9 homolog, Paf1/RNA polymerase II complex component)
- EOMES (eomesodermin)
- LEO1 (RNA polymerase-associated protein LEO1)
- PAF1 (PAF1 homolog, Paf1/RNA polymerase II complex component)
- RTF1 (RTF1 homolog, Paf1/RNA polymerase II complex component)
- SOX17 (SRY-box transcription factor 17)

GO term: endodermal cell differentiation
The process in which a relatively unspecialized cell acquires the specialized features of an endoderm cell, a cell of the inner of the three germ layers of the embryo.
Identifier: GO:0035987
Synonyms: endoderm cell differentiation
Parent terms: is a cell differentiation; part of endoderm formation
Child terms with annotated genes: endodermal cell fate commitment (7)
